Compound: HG-9-91-01
Species: Homo sapiens
Database: DSigDB
Evidence: kinase inhibitor profiling, MRC panel

Targets (16):
- DDR2 (discoidin domain receptor tyrosine kinase 2): 8.0% of control activity at 0.10uM; 6.0% of control activity at 1.00uM
- RIPK2 (receptor interacting serine/threonine kinase 2): 8.0% of control activity at 1.00uM
- FLT1 (fms related receptor tyrosine kinase 1): 15.0% of control activity at 1.00uM
- EPHA4 (EPH receptor A4): 12.0% of control activity at 0.10uM; 6.0% of control activity at 1.00uM
- EPHB4 (EPH receptor B4): 5.0% of control activity at 1.00uM
- EPHB1 (EPH receptor B1): 2.0% of control activity at 1.00uM
- PTK6 (protein tyrosine kinase 6): 3.0% of control activity at 1.00uM
- EPHB2 (EPH receptor B2): 1.0% of control activity at 1.00uM
- EPHA2 (EPH receptor A2): 15.0% of control activity at 0.10uM; 6.0% of control activity at 1.00uM
- FGFR1 (fibroblast growth factor receptor 1): 2.0% of control activity at 1.00uM
- SRC (SRC proto-oncogene, non-receptor tyrosine kinase): 9.0% of control activity at 0.10uM; 3.0% of control activity at 1.00uM
- YES1 (YES proto-oncogene 1, Src family tyrosine kinase): 11.0% of control activity at 0.10uM; 8.0% of control activity at 1.00uM
- ABL1 (ABL proto-oncogene 1, non-receptor tyrosine kinase): 7.0% of control activity at 1.00uM
- SIK3 (SIK family kinase 3): 5.0% of control activity at 1.00uM
- PRKD1 (protein kinase D1): 15.0% of control activity at 1.00uM
- SIK2 (salt inducible kinase 2): 13.0% of control activity at 0.10uM; 6.0% of control activity at 1.00uM
